NFE2L3 (NFE2 like bZIP transcription factor 3)
Homo sapiens, TFLink, small- and large-scale evidence

Targets (11):
- PRKAR1A (protein kinase cAMP-dependent type I regulatory subunit alpha)
- COL6A2 (collagen type VI alpha 2 chain)
- EEF1AKMT3 (EEF1A lysine methyltransferase 3)
- TEP1 (telomerase associated protein 1)
- CDCA4 (cell division cycle associated 4)
- TIGD6 (tigger transposable element derived 6)
- HNF1A (HNF1 homeobox A)
- MARVELD3 (MARVEL domain containing 3)
- TRPC7 (transient receptor potential cation channel subfamily C member 7)
- MDFI (MyoD family inhibitor)
- SPSB1 (splA/ryanodine receptor domain and SOCS box containing 1)
